Gene list: behcet's disease
Species: Homo sapiens
Database: Harmonizome dataset DISEASES Text-mining Gene-Disease Association Evidence Scores
Description: A vasculitis that is characterized by an autoimmune mediated inflammation of the blood vessels throughout the body leading to ulcerations on the mouth and sometimes the genitals, notorious for causing hypopyon uveitis. (Human Disease Ontology, DOID_13241)
Set type: disease
Association: gene-disease associations from automated text-mining of biomedical literature
Measurement: association by text-mining

Genes (103):
HLA-B, TRIM39-RPP21, PPP1R11, RNF39, TRIM39, TXK, MICA, HLA-E, CRP, HLA-C, SAG, TNFRSF1B, HLA-A, TNF, CD4, MTCH1, HSPD1, MEFV, DEFB106B, MICB, MRAP, KLRC2, KLRK1, CYTH1, CD79A,
IL31RA, IFNA1, RORC, DEFA1B, DEFA1, KLRD1, DYNLT1, TREM1, CCR5, GIMAP2, HSF2, CCR6, CTLA4, RBP3, TLR2, IL33, KLRC1, RIMS1, PROS1, CD69, SELE, CXCR3, LTA, NOD1, PON1,
PTPN22, PNKD, APOH, TLR4, IL6, HLA-F, HCG4P11, SERPINC1, IL12RB2, CD40, ENO1, NAT2, F5, IL1RN, TGFBR3, F2, CXCR1, KIR3DL1, GIMAP1, SUMO4, CREG1, HSH2D, TIRAP, COX8A, TNIP1,
ICAM1, IL17A, HLA-G, SLC22A4, SLC22A5, ELANE, HLA-DMA, TLR8, NPTXR, EHF, CXCL8, PPIG, SERPINA12, LSS, MASP2, IL4, PTPRN2, GIMAP4, HYLS1, CXCR2, IL12RB1, CSF2, LGALS9, MPO, CST4,
MTHFR, TBX21, CD80
